ITPA-related lethal infantile neurological disorder with cataract and cardiac involvement
Homo sapiens, Orphanet rare diseases and associated genes

A rare, genetic, neurometabolic disease characterized by early onset encephalopathy with progressive microcephaly, severe global development delay, seizures, hypotonia, feeding difficulties, variable cardiac abnormalities, and cataracts. Brain MRI shows distinct pattern with high T2 signal and restricted diffusion in the posterior limb of the internal capsule in combination with delayed myelination and progressive cerebral atrophy. The disease is typically fatal.

Identifier: ORPHA:457375
Parent terms: is a Disorder of purine metabolism; is a Neurometabolic disease; is a Genetic neurodegenerative disease; is a Other metabolic disease with epilepsy; is a Rare neurodegenerative disease

Associated genes (1):
- ITPA (inosine triphosphatase): disease-causing germline mutation(s), PMID:26224535
